Organism: Mus musculus
Source: DIANA-TarBase v9

Targets supported by HITS-CLIP (8):
Glcci1, Srsf6, Gm45062, Ccnd1, Coro2a, Ppig, Ddx24, Eef1g

microRNA: mmu-miR-7068-5p
